# neuronal ceroid lipofuscinosis 4

Organism: Xenopus tropicalis
Source: Alliance of Genome Resources disease annotations
Evidence codes: IEA electronic annotation

A neuronal ceroid lipofuscinosis that is characterized by autosomal dominant inheritance, onset of symptoms (psychiatric manifestations, seizures, cerebellar ataxia, and cognitive decline) in adulthood and has material basis in heterozygous mutation in the DNAJC5 gene on chromosome 20q13.

Associated genes (3):
- dnajc5 (DnaJ heat shock protein family (Hsp40) member C5): implicated via orthology, IEA based on Csp (Dme), DNAJC5 (Hsa)
- dnajc5b (DnaJ heat shock protein family (Hsp40) member C5 beta): implicated via orthology, IEA based on Csp (Dme)
- dnajc5g (DnaJ heat shock protein family (Hsp40) member C5 gamma): implicated via orthology, IEA based on Csp (Dme)

Identifier: DOID:0110720
Synonyms: autosomal dominant neuronal ceroid lipofuscinosis 4B; autosomal dominant neuronal ceroid lipofuscinosis 4B (Kufs type); CEROID LIPOFUSCINOSIS, NEURONAL, 4 (KUFS TYPE); CLN4B; CLN4B disease; DNAJC5-RELATED DISORDER
Parent terms: is a autosomal dominant disease; is a neuronal ceroid lipofuscinosis
